Organism: Homo sapiens
Source: Harmonizome dataset JASPAR Predicted Human Transcription Factor Targets 2025
Set type: transcription factor
Association: target gene-transcription factor associations predicted using known transcription factor binding site motifs
Measurement: association by computational motif search

Genes (1667):
H4C15, SLC39A13-AS1, ISY1-RAB43, H3C7, CT45A8, PPAN-P2RY11, MRPS34, TOMM6, ZNF101, CT45A7, ZNF646, ZNF668, LINC02762, FRS3, PHB2, EMG1, IPPK, ZNF514, PCDH12, CT45A10, R3HDM4, POTEB3, PRDX5, ANKRD37, EAF1,
VAMP7, TXN2, CHCHD2, ZNF557, MBD3L3, SPATA17, UTP3, TMEM258, FEN1, MYBL1, SH3BGRL, CNBD2, KLHL34, MED12, SLC38A1, POLG2, NDUFA2, NOTCH2NLB, CD99, FAM110A, ZNF212, TMEM107, MFSD6L, DDOST, TRMT112,
PDAP1, MDH2, ARPC4-TTLL3, RSL24D1, SPNS1, TTF1, ISG20L2, ANKRD42, COX10, SMIM26, UGGT1, ZNF384, SOWAHC, SEPTIN10, TMEM69, STK36, FTHL17, BORCS8, MORN1, SNX14, EIF1AD, GEMIN8, MRPL30, SPATA2, NBPF10,
BNIP2, WDR1, TIMM23, FADS2, ELOF1, GPX1, HTRA2, SFSWAP, CD2BP2, SOCS4, E2F4, RPS20, TRAPPC14, AURKAIP1, AKAP9, POLR1B, SNX7, TCEANC, PCBP4, SND1, PMPCA, ENTR1, CST11, CCPG1, PIERCE2,
LCA5L, DYNLRB2, MECP2, STEAP4, MRPL20, DPM1, MOCS3, MAGOHB, ARHGEF12, MARK2, DDX53, POLR1D, ADAT1, SMUG1, ZNF528, PANK3, POC1A, SLC24A1, INTS14, PROC, ZNF669, ZMAT3, ATP13A4, SLC48A1, PLEKHG2,
TMEM116, MOCOS, VPS72, QSER1, NOL10, ZNF341, PRR20E, PITRM1, VTI1A, BIN3, USF1, BBIP1, IRF6, HPS5, TTR, COX7A1, OSBPL6, TOR1AIP2, FIBCD1, FAM174C, KRTAP26-1, NHSL1, APPL2, AKAP17A, PPIL3,
FAM32A, XRCC4, TMEM167A, GRPEL2, UMAD1, FKBP2, ZFP3, PRKAB1, STYXL1, MTRF1L, RTF2, SF3A3, CDC27, TADA3, PRRG2, TM9SF3, HSPBP1, TAF1C, COX5B, PSME2, ALG10B, FKBP15, SLC31A1, PLCXD1, UNC45A,
HSPA4, SRRM2, COX17, PARS2, LMNB2, TAF1A, OXLD1, CCDC137, KCNG4, DPP9, MRPS18C, UBL4A, EIF4ENIF1, DDX27, ACTA2, DCTN5, PALB2, ZNF564, RNF25, CA13, RBIS, DAXX, SENP1, ZNF518A, BUD31,
CAPZA1, SLFN12, ZBED8L, ALKBH3, MEF2B, BORCS8-MEF2B, WDR24, PIGF, PEX2, CYB561A3, NOP53, CEP95, UQCRQ, DDHD1, CCDC122, TMEM230, KLF18, PEF1, DHX38, HOMER2, RAMAC, NHLRC1, NAA60, SUPT7L, TMEM11,
TMED3, RPL29, LPXN, FAM221A, MSH3, DHFR, AP3S1, ATG12, SNRPA1, GATAD1, COPS7A, OSR2, BLZF1, TRAF7, SMIM15, KRABD2, PCDHA4, VIPAS39, DLL1, CSNK1G1, RBM17, TIMM23B, FBXO38, LYSMD1, H2BC4,
RBM28, CCDC18, BCL11A, PLA2G10, FMR1NB, AUP1, STIL, TPD52L2, PET100, HORMAD1, ZNF334, NFS1, ROMO1, POC1B-GALNT4, SLC1A4, PSMD7, OGFOD1, SLC25A21, TBP, ZDHHC4, CFAP73, PRR14, MORC3, METTL17, CDK17,
NLRP3, ST6GALNAC4, PPIP5K2, GIN1, WDR90, PSMC6, SLC75A1, YDJC, PSMD13, SIRT3, TRIP10, KCNMB3, TEX10, MINDY4B, MAGEB6, NGDN, MYCBP, PTPRE, GTPBP4, IRAK1BP1, FAM163A, ARL10, ZDHHC7, ROBO3, SKAP1,
CDK13, RBM19, PRKD3, SLC12A8, FOXRED1, SRPRA, H2AC11, MTMR14, ADIPOR1, POTEF, DPEP2, ZNF324, C2CD4A, FAM149B1, DDX49, OSER1, MOGAT2, SF3A2, YTHDF3, ITGA7, CDCA8, IL27, RASA3, ELAC2, EMC7,
PGBD4, UVRAG, PPIB, STK31, TPM4, ASMT, PTCHD3, SNRPD2, MCC, MRPL17, TTF2, PLD3, ZNF865, AGER, SEC22B, SLC35E1, ZNF148, SAXO2, EFL1, VGLL2, CPAMD8, MTERF4, PUS7L, VCP, PCDHGA4,
SH3BP5L, TRIO, MLLT11, EIF3K, MAP4K1, ACTR2, ATP2B4, LEO1, PSD4, PDE8A, ZKSCAN2, RPS19BP1, EIF5B, ZDHHC14, WDR83, MUS81, SEZ6L, JKAMP, L3HYPDH, GOLGA3, FGF20, R3HCC1L, ZNF133, ZC3H18, DGUOK,
FOXL2NB, FOXL2, CCM2, PCDH20, NTAN1, AP3M1, AK1, COQ4, TRUB2, ZNF260, ABHD8, TIMM10, ESYT2, BCCIP, MACIR, ZNF775, NDUFA12, IL37, U2AF1, KRABD5, NICN1, USH1C, FBXO24, ARPIN-AP3S2, UBE2Z,
ZNF45, PRAME, CCDC30, MVP, CYREN, CCNYL1, FAAP100, RPRD1A, SHMT1, PLEKHG7, GCA, C1QTNF5, CALHM1, NOP16, VPS4B, OR56A5, ACSL4, LDLR, KANSL2, SNRPA, SLC25A38, ADGRF3, DNAJC5, ATP5PF, GABBR1,
SLC25A18, LRRC75A, ZP2, ZNF284, PHF7, GOLGA2, YAP1, ING1, CTSZ, ICAM3, CARD16, ZNF641, TSLIG1, RBBP4, ROM1, CORIN, MFGE8, ADO, PNMA5, CSE1L, MED14, KCNH8, SARS2, STAMBP, PTK2,
TNFRSF1A, TRIM15, GCC1, GRIK5, TTC33, CDKL5, PRKCSH, PLEKHD1, CXCL16, ADAMTS7, OSTC, APPBP2, SNAI3, RANBP3, TGFBR1, RFC4, SH3RF1, NR4A2, POTEC, ARL4C, HAVCR2, ITK, FBXO21, SUCLG2, MMAB,
NHP2, ZNF169, FANCD2OS, HDAC11, CARD10, RPL32, KRT8, RGPD5, GLYAT, SS18L2, AKR7L, SART3, UBA6, RNF31, GPR39, SERF2, POTEG, SMCR8, PIGS, CPQ, SHOX2, INHA, GPR6, S100A13, NAIP,
SOCS3, CT45A5, GYPE, SLC49A3, ARL16, CREB1, ENTREP1, FCMR, HSD17B14, OS9, HADHA, GOLT1B, RECQL, TTC31, LGALS12, LY75-CD302, ASPHD2, GIGYF2, PTPN3, PALM2AKAP2, SLC22A3, CNOT2, PRKCA, TRMT2A, QKI,
PDHA1, LDHD, IL7, LRRC73, NANOS3, ZC3H3, ISL2, LGMN, MANBA, EPHA2, RAB32, MINDY3, THAP10, TAF1L, MPZL3, VPS52, RPS18, ERBB2, DGKA, DMAP1, OGFOD2, ZNHIT1, MUL1, DHPS, NSUN3,
DHFR2, SENP7, ARIH2, SLC25A32, H2BC12, MPLKIP, PPP1R15B, PYCR2, IL5, CFAP298, CFAP298-TCP10L, PRR3, ARID2, COG3, SUPT20HL2, TNPO3, UBXN2B, EXOC5, ZNF12, GOSR2, NSUN6, ARL5B, NIF3L1, NXT2, TMEM161B,
CZIB, UFD1, INO80B, EDRF1, ZNF596, PAFAH1B2, NSUN5, ZNF787, HELQ, PNPLA4, ADPRS, BOD1L1, ZNF653, GZF1, CYB561, ITGB1BP1, OSGEPL1, POM121C, PPP4R4, SLC34A1, AVL9, TSNAX, PIK3C3, SUDS3, DEPDC1B,
ATP5PD, DDX56, ATXN2, ACAA1, FBXO3, MKRN3, ODAD3, SLC26A11, LIPT2-AS1, ZFP92, NMBR, VTA1, HIPK1, UQCC4, SDF2, CENATAC, TOE1, IL20RA, MRPL40, FKBP1A, AP1S2, RPP21, SNF8, RPS14, PRKAG2,
SERPINA9, ASB6, KLRG1, PSEN1, EIF3J, THADA, CLCN6, MTHFR, RPS4Y1, ANGPTL6, GDF9, TEX13C, TFB1M, CFAP61, TRAPPC10, ATP7A, PGK1, HCAR3, PLXNB1, MB21D2, GFM1, CPSF7, SDHAF2, MRPS23, SNRPD3,
GUCD1, ZFP91, CARS1, FAM228B, SF3B6, PTER, CAMKMT, IMMT, RBL1, ZNF581, ZNF580, CPT2, UNC50, COA5, MRPL54, HOXB7, ULK4, NUDT1, MRM2, DIABLO, SCFD2, N4BP2, FBXO22, SCRN3, CIRSR,
METTL25B, GTF3C2, PDCD11, ATP5MK, KIF5C, SPTLC2, ADPRM, MRPL24, SNRPG, TRIM21, DNAJC19, TEX22, RNF103-CHMP3, XAB2, COMMD8, NCBP1, SLC38A10, NAA10, ARHGAP4, GATD3, ZNF124, ATP6V0A2, SYF2, TXNL4B, ATAD2,
ZNF414, IMPA1, ZNF417, ZCCHC9, HEATR5B, BMPR2, SMURF2, NUDT21, RTL8A, CEACAM18, SPATA1, TRMT6, PCDHGB2, MRPL13, MTBP, PPP4C, RFNG, NECAP2, NUP54, NOC3L, TATDN1, ZNF768, RPL13A, XKR7, INTS6,
CNOT10, HSPB8, OR5V1, OST4, GPBP1L1, SAP30BP, RECQL5, GPATCH11, DENND4B, BZW2, ANXA4, RMP64, ZFHX2, GABPB1, GRK5, NUDT5, CDC123, MIER1, DNAI4, VPS25, PIGB, GTF3C3, SMG5, ARHGAP42, TBC1D15,
TNRC6C, DTD1, HARS1, AKT1S1, PAQR9, ATP5F1B, ZNF496, BUD13, KNOP1, CPT1B, TMED5, MAP3K13, UBP1, GPR63, SLC2A1, EOLA2, ZNF83, WBP4, UBE2N, BORA, MZT1, FBXO8, ANKHD1, GTF2A2, CHEK2,
RCOR2, PRSS50, MON2, RAB3GAP2, MAPKAP1, IMPDH1, NME7, MLKL, RNF115, VPS16, MBD4, CCDC171, LRP10, ALKBH8, SLC10A3, POLRMT, SLC35D3, CCDC136, ICE2, POP5, OR9K2, FBXO48, APLF, KIF14, PARK7,
MEIS2, RAB5A, EFHB, YKT6, IER3IP1, KDM5C, DNAJC28, TAF2, ANKRD44, CGN, DZIP3, CIP2A, POLDIP3, FAM187B, MRGPRG, DET1, COPS3, GTF2IRD2B, GSTZ1, POMT2, SNX19, STK4, ZCRB1, UXT, AIRIM,
CD207, ASPSCR1, SETX, CBX8, GAL3ST1, FAM24B, ADORA2B, SHCBP1, FEM1C, ZNF136, MCL1, SYCP2, MFSD6, NAGPA, NUP43, STX5, PFKM, LRRN1, SLC12A2, ACAD8, SMIM44, TCF23, PSMB5, FOXN2, RAB18,
ENPP1, PDE8B, TUBGCP6, RFC2, SPAST, TFIP11, SERPINI2, TXLNA, GOLPH3, MARCHF10, ERAP1, PLEKHJ1, SLCO1B1, SEC31A, FAM120AOS, DEK, TMEM74B, RIC3, SH3BP1, TPGS1, RPS6KC1, DUXB, VCPKMT, NEDD9, MLYCD,
INTS4, HCCS, RORA, RNF123, FTCDNL1, TUT7, AKR1B10, MORN3, NUP50, TUBGCP5, ADAP2, TEFM, REXO4, GPATCH2, CARD6, TREML2, CPEB1, ACOT13, TDP2, SYN3, CLTRN, PTPN12, MYH7B, PRNP, BBLN,
CHID1, LILRB4, RBMY1F, RBMY1E, RBMY1D, CCT2, MRPL23, FIZ1, NAXD, HERC2, SRSF2, EOGT, IL17RA, ARHGAP30, STIM2, POLR2D, MTFMT, ZNF462, MLLT1, ZBTB6, GSTA4, ERGIC2, ALG9, PSME4, BNC1,
CCDC40, ADAM17, MRPL33, ZBTB46, HDDC2, TM6SF1, YIPF3, ARMC12, ZNF335, GPATCH4, SETD2, TMUB2, DDX39B, NCSTN, PDPK1, ZC2HC1A, KRTAP4-3, TCP11L2, FANCM, CAMTA1, REC114, ADCY5, FBXO33, EPHA1, TFRC,
ACAA2, FBXL15, ITPKB, NQO1, SLTM, CCZ1B, RAPGEF5, CPHXL, SLC26A6, HS3ST4, POGK, GJB7, TOP2A, SMIM8, HFM1, MTR, ACP7, SERPINA2, TP53INP1, PARP1, ETFB, GET3, RPS3A, ZNF2, SLC20A2,
DCPS, RRP15, PLIN4, NOLC1, TIPRL, SLC4A7, CDK20, ASCL1, MOSPD3, HCAR2, DMWD, NR5A1, CSNK2A2, IGBP1, TMEM175, GAK, NDUFB1, MBOAT7, MYO9B, HAUS8, CRYGB, RABL6, RASGEF1C, DACH2, TCTA,
MAN2C1, ZC3H4, CCNQ, TMEM276, TRPC4, CCNA1, RNF7, SRP68, CCDC97, TYW5, NPAS3, ZNF227, TBCB, PMEPA1, INCENP, MOAP1, LYSET, BLM, ZIC1, ZNF160, NOL6, TLR1, TLR6, ITGB3BP, KCNA10,
VRTN, ABCD4, PXMP4, TMEM35B, BRD9, TRIP13, MLXIPL, SEPTIN7, TRIB1, ATF6B, PIP4K2B, MANEA, ANKRD17, UTP18, YIPF6, ACTR1B, MED6, DHX36, TMED9, CRAMP1, APEX2, WASHC3, MGST2, PRSS56, STPG2,
PHF21B, NXF1, ATP6V0B, EXD3, NOXA1, ZNF200, FYCO1, ZNF597, EEF1D, RASGRP2, MRPL53, DEPDC4, LRP3, GPR37, PIK3CB, PROSER3, HSPB6, GTPBP8, UHRF2, PTGES3, OTUD1, TAF11L7, TAF11L6, TAF11L3, TAF11L4,
ECHDC1, CTDNEP1, PTP4A2, PDPR, SEC14L3, CTAG1B, FUCA1, THOC2, CDKN2AIP, MSX1, BAG4, LSM1, EML3, CNOT7, LIN7C, HMMR, NUDCD2, NOL4L, GRID2IP, IZUMO2, ZNF562, KHDC1, METTL5, AGFG2, HSD11B2,
VWA5A, BYSL, MED20, ZBTB3, OLFML2A, ARHGAP11B, ARHGAP11A-SCG5, ZNF213, OAZ1, JSRP1, PRPF8, ADAMTS17, LRP2, DBNDD2, KRT2, SPATA6, CLOCK, KLF11, P4HA1, LRRC38, SERPINI1, PDCD10, MTG1, RBP1, KRT12,
NUDT13, PRP4K, IFT54, CAMK2B, ZNF208, FBXO31, EIF4A1, METTL24, FGG, PEDS1, SFR1, DEPDC7, PRDX2, CASP4, ETNK1, ACKR2, HIGD1A, HPS3, SACK1G, COPA, NHEJ1, SZT2, MED8, MISP3, RCL1,
CALHM6, CTDP1, SLPI, CTBP1, ZNF607, GAPVD1, ZNF419, ELOB, SMPDL3A, GNPDA1, H2AX, WDHD1, AK8, FBXO32, CDKL4, PHRF1, NTRK2, MUSK, CC2D1B, SLC35F6, CENPA, PARPBP, NUP37, SAMD3, TMEM200A,
MPHOSPH9, AKAP8, ZZEF1, PHKA2, YTHDC2, CYB5A, ABCB6, TONSL, KIAA2013, UCK1, ISYNA1, TMEM68, LIN9, ATP5F1E, PLCD1, OPHN1, THBD, NFIB, ZFAND4, OR6C2, MLIP, EIF4A3, HAO2, MMRN2, KLHL11,
GMFB, MCM10, RFPL4B, RMC1, AREG, SLC1A5, HS3ST1, P2RX5, TTC23, ARSJ, GAS2, FANCF, RFX4, CDADC1, STAU1, RDM1, PPIC, PPARG, MCUR1, AP4B1, STARD3NL, ATP13A1, HIGD2A, MBTD1, TYRO3,
RGL4, CCNE1, FAM47E-STBD1, LSM10, TNFRSF18, FABP7, FAM90A10, LPL, ZEB1, ZBTB49, FBXL17, MGAT5, GOT1L1, POLR1A, CC2D1A, BRME1, NUDT3, PCBP1, RPUSD3, REPIN1, ZNF841, ZNF432, ATAD3A, PGGT1B, VHLL,
SPATA25, SLIT3, DUSP19, ENG, SIRT5, KRABD1, IL36R, ETS2, FTCD, STK24, SLC16A9, SCGB1A1, RGS7, CIMAP1D, DAAM1, ACTN1, MYO10, IL2RA, HPDL, MARCHF11, MED26, CDYL, NDUFA1, RNF113A, TCEA1,
TF, ZNF347, SLC25A2, LRIG3, SIX2, PPIL1, KIR3DL1, VEGFC, KRT3, SHISA4, NUP107, TUT4, YWHAZ, CFAP251, UROS, COL22A1, CRYL1, STAG2, CDH4, DMBX1, LZTR1, CCDC82, JRKL, EIF3G, MAN2B1,
SIPA1L3, ADCY8, DUSP6, GPS1, CARMIL1, KRT85, ENO4, LAPTM4A, FBXO41, AARSD1, SLC25A44, REPS1, ESF1, PDZD2, GSKIP, ATG2B, CES2, CIAO2B, NBPF14, PCNP, KATNB1, CCT4, MLF2, ZSCAN30, TMEM222,
STXBP2, HIGD2B, BBS4, GTF2A1, UBE2T, POC1B, IL13RA2, SSU72L6, TOMM40, ZNF354A, CDC25B, CENPB, SUGT1, MIDN, RER1, ZNF638, TACO1, ADSS1, ANKUB1, ZFAND6, BFSP1, DSTN, CCDC69, HSPBAP1, PTBP3,
ARPP19, NACC2, TBC1D10A, IGF2BP2, TENM3, PCDHGB5, GOLGA6L10, ADAMTSL3, THUMPD3, SRGAP2, RABL3, DLGAP5, UBE2L6, TMEM235, FBXO44, DEDD, CTDSP1, ANG, NPDC1, AMMECR1L, PLEKHG6, AKAP10, EFCC1, EFHC1, PAQR8,
KLHL42, FBXO2, TOR3A, ADAM23, MYO18A, SDE2, TYW3, ZNF154, TSPAN9, FAAP24, RANBP1, RAB29, NSMCE3, ABHD15, SERTAD3, SUCLG1, AP1G2, CWF19L2, ZFP36L2, CNOT4, COL4A6, RAET1E, CARNMT1, TTC39A, LIAS,
RPL9, RFPL3, NME5, MAGEL2, OR5H1, RBMXL3, RPL6, PDGFC, NXNL2, VPS13D, PIWIL2, QRFP, PSMB8, PIMREG, RAB6A, DHRS3, POFUT3, ITGAV, TMC6, FRMD4A, MINDY4, NCK2, TRIQK, DDB2, KIF1C,
RAX, CIDEA, PABPN1, CENPH, DPPA2, SYPL1, PCP4L1, EPS8L2, TRAF4, HEXIM1, KXD1, EOMES, CDC50A, MITD1, ASXL1, NUP188, TPBGL, GPR152, SLC35F5, CABP4, YARS2, GLRA3, ZNF70, UBE2A, AP1G1,
TRIM29, TBCCD1, B3GAT3, CEP131, CR1, PAM16, FGD2, DNAAF2, PSIP1, EMC6, TAX1BP3, TMEM80, LIF, DAZAP2, SH3GLB1, PTGR3, ZNRD2, ZBED3, MBTPS2, FBXL19, ZNF616, GPR34, POTEI, ARMCX2, OR2AE1,
SLC16A3, MIEF2, HSPA13, ADAM29, TMEM225, MPG, EDDM3A, CARD9, MMP12, FBXW2, TPPP2, PKP2, CPNE4, KRTAP20-3, SAMD8, UQCRB, POTEB, SPATC1, TUBG1, NEDD4L, PGM2L1, OR4F17, TMEM128, CLTC, RAMP3,
ELL3, SCN4A, CAMK2D, OR52A1, IKBKE, BOLA1, H2AC21, TFCP2L1, PANO1, CCDC83, TSPY10, UFSP2, CFAP96, PKD2L1, GK, TMEM253, VPREB3, NAV1, DUSP12, KANSL1L, TBC1D10C, PPY, GRAMD1A, ZNF14, NOD1,
MAU2, TOP3A, USP51, SERAC1, CCDC177, TPPP3, GTF2H1, RORB, HECTD1, ZNF7, MRPL55, FMNL2, AVEN, ISM2, TRIM49D2, GPBAR1, STXBP3, TPTE2, GALNT15, RERG, TMEM121, FBXL7, CLN3, C1QBP, TACR2,
TMEM120A, DYNLL1, MMADHC, PPP1R12C, HPX, B4GALT5, CYFIP2, ADAT3, SCAMP4, ARPC5L, RPL35, CD79B, USP46, TMPRSS13, RCAN2, MYH11, MOSPD1, SERINC3, RSRP1, STX1A, MAP3K3, CCDC14, HGS, F2RL3, HCK,
ZNF223, FAM53C, SIM2, TBL2, RAB1A, TEX54, RFT1, SPMIP11, CCNI, PICALM, SGSH, UHMK1, ACTRT2, ADORA3, USP37, CNOT9, TEX13B, UFM1, FNBP1L, SMIM29, LMAN1L, USP4, JMJD4, HPSE2, CFC1,
FLNB, UACA, PIGU, SNX6, SASH1, DUSP18, ZNG1B, INO80C, OTULINL, CCDC142, CECR2, TCEAL1, SACK1A, SPAG5, HARBI1, ZNF541, CYP4B1, SRF, SOWAHB, MALL, TARBP2, COMMD3-BMI1, DCLRE1B, ILDR1, MARK1,
PTH2R, IFIT2, MAPRE2, TAAR5, CAPN13, CH25H, HSD17B3, MED27, ASXL2, ZNF615, UNC5D, NDUFV2, GAMT, PLD4, NAPG, ZNF296, LPP, PLPPR1, DCAF4L2, SLC25A34, IL17RD, CXCR2, SEMA6D, ST3GAL5, PLXDC1,
SRBD1, RHOT2, TIGD1, EIF4E2, EXOSC4, TP53, DHX34, B9D1, MDM4, SLC35H1, AP1M1, TFG, TAF1D, MED17, HSD17B8, CDC45, PYROXD1

Set: FEV
FEV (ETS oncogene family). This gene belongs to the ETS transcription factor family. ETS family members have a highly conserved 85-amino acid ETS domain that binds purine-rich DNA sequences. The alanine-rich C-terminus of this gene indicates that it may act as a transcription repressor. This gene is exclusively expressed in neurons of the central serotonin (5-HT) system, a system implicated in the pathogeny of such psychiatric diseases as depression, anxiety, and eating disorders. In some types of Ewing tumors, this gene is fused to the Ewing sarcoma (EWS) gene following chromosome translocations. [provided by RefSeq, Jul 2008] (NCBI Entrez Gene Database, 54738)
Link: https://ncbi.nlm.nih.gov/gene/54738
